small incisors
Mus musculus, Mouse Genome Informatics, Mammalian Phenotype annotations of single-gene genotypes

reduced size of the set of long teeth that are the most anterior and prominent in the jaw

Identifier: MP:0030079
Synonyms: decreased incisor size; incisor microdontia; reduced incisor size
Parent terms: is a abnormal incisor morphology; is a microdontia
Child terms with annotated genes: short incisors (14); small lower incisors (11); small upper incisors (7)

Genes whose perturbation gives this phenotype (5):
- Sp6 (trans-acting transcription factor 6): Sp6<tm1.1Ibmm>/Sp6<tm1.1Ibmm> PMID:18297738
- Chuk (conserved helix-loop-helix ubiquitous kinase): Chuk<tm1Ver>/Chuk<tm1Ver> PMID:10346820
- Bcl11b (B cell leukemia/lymphoma 11B): Bcl11b<tm1.2Leid>/Bcl11b<tm1.2Leid> PMID:19251658
- Runx2 (runt related transcription factor 2): Runx2<tm1Mjo>/Runx2<tm1Mjo> PMID:10357935
- Edar (ectodysplasin-A receptor): Edar<dl>/Edar<dl> PMID:5361555; Edar<Dl-slk>/Edar<+> PMID:270322; Edar<Dl-slk>/Edar<Dl-slk> PMID:544312

Further genes annotated to more specific terms (18):
Ostm1, Fgf10, Grem2, Itga11, Evc2, It, Ctnnb1, Gja1, Gata3, Lrp6, Nectin1, Dlx5, Eda, Mmp14, pc, Irx1, Amelx, Lmna
